Organism: Homo sapiens
Source: Harmonizome dataset GWASdb SNP-Phenotype Associations
Set type: phenotype
Association: gene-phenotype associations by manual GWAS curation
Measurement: genetic association by data aggregation from genome-wide association and other genetic association studies

Genes (43):
MCM8, TMEM150B, UIMC1, HELQ, PRIM1, RHBDL2, PRRC2A, ASH2L, TLK1, POLG, FNDC4, SYCP2L, BRSK1, TDRD3, EXO1, NLRP11, METAP1D, NUSAP1, KPNA3, BANP, PNP, ADGRA2, SLC44A4, TLE4, TRAF3IP2-AS1,
FLJ32955, DYNC1H1, SGIP1, RNF44, VCAN, SHISAL2A, DYNC2H1, DAZAP1, LRRC41, PADI2, MCTP1, NDUFA11, PRKN, WRN, ARHGAP22, PRIMPOL, PRPF31, EGF

Gene list: amenorrhea
Link: http://jjwanglab.org/gwasdb/gwasdb2/gwasdb2/go_trait/HP:0000141
